microRNA set: lens fiber cell apoptotic process (GO:1990086)
Species: Mus musculus
Database: miEAA, GO Annotations indirect mature

microRNAs (35):
mmu-miR-122-5p, mmu-miR-124-3p, mmu-miR-128-3p, mmu-miR-129-5p, mmu-miR-196a-5p, mmu-miR-196b-5p, mmu-miR-1b-5p, mmu-miR-21a-5p, mmu-miR-297b-3p, mmu-miR-3109-3p, mmu-miR-320-3p, mmu-miR-324-3p, mmu-miR-329-3p, mmu-miR-340-5p, mmu-miR-342-3p, mmu-miR-362-3p, mmu-miR-377-3p, mmu-miR-3965, mmu-miR-425-5p, mmu-miR-449a-5p, mmu-miR-466a-3p, mmu-miR-466b-3p, mmu-miR-466c-3p, mmu-miR-466d-3p, mmu-miR-466e-3p,
mmu-miR-466f-3p, mmu-miR-466i-3p, mmu-miR-466m-3p, mmu-miR-466o-3p, mmu-miR-466p-3p, mmu-miR-467g, mmu-miR-547-3p, mmu-miR-590-5p, mmu-miR-717, mmu-miR-9-5p
